# mossy fiber rosette

Organism: Rattus norvegicus
Source: Gene Ontology annotations
Aspect: cellular component
Evidence codes: IEA electronic annotation; ISO sequence orthology

A synapse of a mossy fiber onto the dendrite of a granule cell; each mossy fiber can have up to 50 rosettes.

Genes annotated directly (2):
- Grik2 (glutamate ionotropic receptor kainate type subunit 2): is active in, IEA; ISO
- Nrg1 (neuregulin 1): is active in, ISO

Identifier: GO:0097471
Synonyms: cerebellar mossy fiber to granule cell synapse
Parent terms: is a asymmetric synapse
